# Salvage pyrimidine ribonucleotides Homo sapiens P02775

Organism: Homo sapiens
Source: Enrichr library Panther 2016
Set type: genes taking part in a curated pathway
Resource: http://www.pantherdb.org/pathway/

Genes (10):
- UCK1 (uridine-cytidine kinase 1)
- UPRT (uracil phosphoribosyltransferase homolog)
- NME2 (NME/NM23 nucleoside diphosphate kinase 2)
- UPP2 (uridine phosphorylase 2)
- UCKL1 (uridine-cytidine kinase 1 like 1)
- NME3 (NME/NM23 nucleoside diphosphate kinase 3)
- UCK2 (uridine-cytidine kinase 2)
- UPP1 (uridine phosphorylase 1)
- CDA (cytidine deaminase)
- NME4 (NME/NM23 nucleoside diphosphate kinase 4)
